Organism: Homo sapiens
Source: Enrichr library Jensen DISEASES
Set type: genes associated with a disease
Resource: http://diseases.jensenlab.org/

Genes (19):
- CALM2 (calmodulin 2)
- GNA15 (G protein subunit alpha 15)
- CIAO3 (cytosolic iron-sulfur assembly component 3)
- CD4 (CD4 molecule)
- NPW (neuropeptide W)
- ZNF729 (zinc finger protein 729)
- DPT (dermatopontin)
- SLC29A3 (solute carrier family 29 member 3)
- ZMYM2 (zinc finger MYM-type containing 2)
- WDTC1 (WD and tetratricopeptide repeats 1)
- CD40LG (CD40 ligand)
- RLIM (ring finger protein, LIM domain interacting)
- GNA11 (G protein subunit alpha 11)
- CALM3 (calmodulin 3)
- PRNA
- CD79A (CD79a molecule)
- TLR4 (toll like receptor 4)
- PARP1 (poly(ADP-ribose) polymerase 1)
- GTPBP4 (GTP binding protein 4)

Gene set: Pertussis
